Relations of Homo sapiens SCUBE1 in curated interaction databases, through Pathway Commons

SCUBE1 interacts with SCUBE2 (HPRD) [PMID 12270931]; SCUBE3 (HPRD) [PMID 15234972].